Organism: Homo sapiens
Source: CellMarker 2.0
Tissue: Bone marrow
Condition: Acute leukemia

Marker genes (3):
- HLA-DR: experiment (PMID 33876209)
- CD34 (CD34 molecule): experiment (PMID 33876209)
- KIT (KIT proto-oncogene, receptor tyrosine kinase): reported as CD117; experiment (PMID 33876209)

Cell type: Hematopoietic stem cell, Bone marrow, Acute leukemia
Cell Ontology: CL:0000037
Papers: 14q32 rearrangements deregulating BCL11B mark a distinct subgroup of T-lymphoid and myeloid immature acute leukemia. Blood 2021 (PMID 33876209)
